Des-ethylamodiaquine
Homo sapiens, Probes & Drugs

Targets (7):
- CYP2C19 (cytochrome P450 family 2 subfamily C member 19): biochemical pActivity 4.27
- CYP3A4 (cytochrome P450 family 3 subfamily A member 4): biochemical pActivity 4.62
- CYP2C9 (cytochrome P450 family 2 subfamily C member 9): biochemical pActivity 4.24
- CYP1A2 (cytochrome P450 family 1 subfamily A member 2): biochemical pActivity 4.55
- KCNH2 (potassium voltage-gated channel subfamily H member 2): biochemical pActivity 5.02
- CYP2C8 (cytochrome P450 family 2 subfamily C member 8): biochemical pActivity 4.7
- CYP2D6 (cytochrome P450 family 2 subfamily D member 6 (gene/pseudogene)): biochemical pActivity 5.19
